Set: blood vessel
Species: Danio rerio
Database: FishEnrichr library Anatomy GeneRIF Predicted zscore
Set type: genes predicted for the term from their co-expression with genes already linked to it

Genes (21):
ak2, aqp1a.1, crip2, ddx39ab, dusp6, dvl2, ehd1b, fbl, fn1a, fzd2, gpc4, mtrex, pak2a, rac1a, rbmx, sec13, sec61a1a, slc2a10, tp53, wls, yap1
